Gene list: earlylife
Species: Homo sapiens
Database: Harmonizome dataset GeneRIF Biological Term Annotations
Set type: biological term
Association: gene-biological term associations from literature-supported statements describing functions of genes
Measurement: association by literature curation

Genes (9):
FLG, CETP, GSTP1, NR3C1, ADAM33, NRAS, JUN, NFKB1, BRAF
